Gene set: cfhr5
Organism: Homo sapiens
Source: Harmonizome dataset GeneRIF Biological Term Annotations
Set type: biological term
Association: gene-biological term associations from literature-supported statements describing functions of genes
Measurement: association by literature curation
complement factor H-related 5. This gene is a member of a small complement factor H (CFH) gene cluster on chromosome 1. Each member of this gene family contains multiple short consensus repeats (SCRs) typical of regulators of complement activation. The protein encoded by this gene has nine SCRs with the first two repeats having heparin binding properties, a region within repeats 5-7 having heparin binding and C reactive protein binding properties, and the C-terminal repeats being similar to a complement component 3 b (C3b) binding domain. This protein co-localizes with C3, binds C3b in a dose-dependent manner, and is recruited to tissues damaged by C-reactive protein. Allelic variations in this gene have been associated, but not causally linked, with two different forms of kidney disease: membranoproliferative glomerulonephritis type II (MPGNII) and hemolytic uraemic syndrome (HUS). [provided by RefSeq, Jan 2010] (NCBI Entrez Gene Database, 81494)

Genes (4):
- CFH (complement factor H)
- CFI (complement factor I)
- C3 (complement C3)
- CFHR5 (complement factor H related 5)
